Organism: Gallus gallus
Source: Gene Ontology annotations
Aspect: biological process
Evidence codes: IEA electronic annotation

Genes annotated directly (3):
- NKD1 (naked cuticle homolog 1): involved in, IEA
- RSPO3 (R-spondin 3): involved in, IEA
- SFRP1 (secreted frizzled related protein 1): involved in, IEA

Further genes annotated to more specific terms (1):
DAB2

GO term: positive regulation of non-canonical Wnt signaling pathway
Any process that activates or increases the frequency, rate or extent of non-canonical Wnt-activated signaling pathway.
Identifier: GO:2000052
Synonyms: positive regulation of beta-catenin-independent Wnt receptor signaling pathway; positive regulation of non-canonical Wnt receptor signaling pathway; positive regulation of non-canonical Wnt receptor signalling pathway; positive regulation of non-canonical Wnt-activated signaling pathway
Parent terms: is a positive regulation of Wnt signaling pathway; is a regulation of non-canonical Wnt signaling pathway
Regulates: positively regulates non-canonical Wnt signaling pathway
Child terms with annotated genes: positive regulation of Wnt signaling pathway, planar cell polarity pathway (2)
